spinocerebellar ataxia with axonal neuropathy 2
Rattus norvegicus, Alliance of Genome Resources disease annotations

An autosomal recessive cerebellar ataxia that is characterized by the onset of ataxia between age three and thirty including axonal sensorimotor neuropathy, cerebellar atrophy and elevated alpha-fetoprotein that has material basis in homozygous or compound heterozygous mutation in the SETX gene on chromosome 9q34.13. Oculomotor apraxia is common, but not universal.

Identifier: DOID:0050755
Synonyms: AOA2; ataxia-ocular apraxia 2; ataxia-oculomotor apraxia 2; ataxia with oculomotor apraxia; ataxia with oculomotor apraxia type 2; autosomal recessive spinocerebellar ataxia 1
Parent terms: is a apraxia; is a Autosomal Recessive Spinocerebellar Ataxia with Axonal Neuropathy
Evidence codes: IEA electronic annotation

Associated genes (1):
- Setx (senataxin): implicated via orthology, IEA based on SEN1 (Sce), SETX (Hsa)
